HP_TEMPOROMANDIBULAR_JOINT_ANKYLOSIS
Homo sapiens, MSigDB 2026.2.Hs, Human Phenotype Ontology

Temporomandibular joint ankylosis. Bony fusion of the mandibular condyle to the base of the skull, resulting in limitation of jaw opening. [https://orcid.org/0000-0001-5208-3432]

Exact source: HP:0012478

Members (5):
- SF3B4 (splicing factor 3b subunit 4)
- PLCB4 (phospholipase C beta 4)
- ZMPSTE24 (zinc metallopeptidase STE24)
- LMNA (lamin A/C)
- PIK3CA (phosphatidylinositol-4,5-bisphosphate 3-kinase catalytic subunit alpha)
